Organism: Dictyostelium discoideum
Source: Gene Ontology annotations
Aspect: molecular function
Evidence codes: IBA biological aspect of ancestor; IDA direct assay; IEA electronic annotation

Genes annotated directly (1):
- pyrK: enables, IDA PMID:2156849; IBA; IEA

GO term: UMP kinase activity
Catalysis of the reaction: ATP + UMP = ADP + UDP.
Identifier: GO:0033862
Parent terms: is a nucleoside monophosphate kinase activity
